Relations of Homo sapiens ELOA2 in MSigDB transcription factor motif sets, through Pathway Commons

ELOA2 has its expression controlled by CEBPG; FOXO1; FOXO4; IRF1; POU1F1; POU2F1; RXRB.